# neuron spine

Organism: Homo sapiens
Source: Harmonizome dataset COMPARTMENTS Text-mining Protein Localization Evidence Scores
Set type: cellular component
Association: protein-cellular component associations from automated text-mining of biomedical literature
Measurement: association by text-mining

A small membranous protrusion, often ending in a bulbous head and attached to the neuron by a narrow stalk or neck. (Gene Ontology, GO_0044309)

Genes (530):
GRIN2B, GRIA1, GRIN2A, SHANK3, PPP1R9B, DBN1, BDNF, HOMER1, DLG3, DLG1, PSD, DLG4, TJP1, SHANK1, FMR1, SHANK2, CAMK2G, GUK1, SYP, MARCHF7, GRM5, GRIA2, SYNPO, CALM3, CALM2,
CALM1, DLGAP1, GRM1, GPHN, GRIP1, LRRC7, ARC, PVALB, NRGN, GRIA4, RAC1, HOMER2, RAC3, PICK1, CALB1, SYN1, TH, NLGN1, OPHN1, GAD2, GRIA3, RELN, DLGAP2, MAGI2, BAIAP2,
LRPAP1, GRIN2C, SRC, EPHB3, ITPKA, SLC17A7, CREB1, NLGN2, RAP1GAP, CAMK2A, EPHA4, EPHB2, STRN, CDK5, PISD, NEXN, MAP2, CNKSR2, FYN, CABP1, MEA1, CRIPT, AKT1, KALRN, BSN,
CTNND2, CTTN, STRN4, APP, GAD1, ACTN2, MECP2, ICAM5, CDC42, GRIK1, ARHGAP32, RBM10, GRID2, PAK3, ERBB4, SLC17A6, ARHGEF6, CHAT, DISC1, CTTNBP2, PALM, CASK, TIAM1, CDH2, TAC1,
NRG1, CHRNA4, SLC1A6, CNR1, OPRM1, ANKS1B, GIT1, NLGN3, NDUFB11, IQSEC2, DNM3, CALB2, MYO5A, SLC16A7, SST, GAP43, MPDZ, NHERF1, KCNA4, MAPT, NTNG1, RAPGEF2, NGFR, NCKIPSD, NGEF,
EMX1, TRAPPC4, GDA, CRH, CRHR1, BAIAP2L1, SLC1A2, ESR1, DCX, GRID2IP, GRIN2D, SRCIN1, DRD2, SDCBP2, SYNGAP1, NETO1, H2BC11, BEGAIN, IL1RAPL1, PPP1R9A, LRFN5, DLGAP3, SHARPIN, NRP2, DNM2,
PRR7, ZC4H2, ZDHHC8, PDZK1, PDLIM5, ARHGEF9, RGS7BP, ITPR1, SDC2, PRICKLE2, PPP1R1B, PLK2, ARF6, PALMD, SLC32A1, ADGRL3, LIN7A, ITPR3, RTN4R, CAMK2N2, ASIC1, CA1, GRIN3A, CBLN1, NTNG2,
PALM2AKAP2, PALM3, EPS8, INA, DMD, SLC1A3, NGF, ANK1, CYFIP1, PSEN1, NLGN4X, GNG7, SEMA3F, DAGLA, RTN4, GRIK2, HOMER3, CDC42BPG, RASGRF2, EFNA3, MAP1A, KCNJ9, CDH7, SLITRK5, FOS,
CPEB3, APBA1, AKAP5, GJD2, ARHGEF7, ARHGAP35, CDH19, GRM2, CDKL5, TANC2, PPP2R2D, PLEKHA1, SLC12A5, NRXN1, ISL1, PAK1, ARHGAP39, ADGRB1, PIK3AP1, EIF4G2, NCAM1, NSF, CTBP2, PACSIN1, SRGAP3,
MOB4, ARHGAP44, GNB5, AFDN, DTNBP1, SRGAP2, DGKB, MTOR, RBFOX3, CRIPAK, TARP, TPH1, PLEKHA2, UBE3A, KCNC1, MIR190A, ARHGAP18, STARD13, SCRIB, NPS, HTT, RNASE13, CA13, PTPN11, GRIN1,
SDCBP, FXR2, HTR7, CPEB1, LRRTM1, NPY, PDYN, ESR2, NTRK2, KCNN2, WAS, KCNG1, ACP3, NRCAM, PTCHD1, MYEF2, PTPRD, RAP1GAP2, PLPP6, LRRC4C, SSTR4, LRRC4, FBXO33, DYNLL2, LZTS2,
FTH1, PTPN12, PENK, MAP4, MARCKS, SEZ6, CADM1, PPP1CB, AKAP1, ZDHHC2, DLG2, PLEK, GABRA1, TLL1, MIR212, ADGRL2, NCR3, VASP, PPM1E, CAMKK2, GABBR1, NR3C1, SRR, PCDH11Y, HCN2,
PTPN13, NTN1, PIP4K2B, ABI2, PDE10A, MMP9, SEMA3A, CELSR3, SEPTIN7, PNMT, PCDH11X, FTL, GOPC, ADD1, PFN2, NETO2, SNTA1, CUX2, ADAT3, CTTNBP2NL, CCK, SLC18A3, BTBD3, YWHAQ, CASP3,
ABI3, PTPA, PFN1, ACTBL2, ITGA8, ZMYND19, LRFN4, RTN4RL2, APPL2, GRM3, PSD2, HTN1, NHERF4, PTK2B, CALY, EFNB1, VEZT, PLXNA3, GFAP, APOE, HCN1, GRM4, NRN1, PATJ, HTR1A,
ARHGEF25, KIRREL2, LIMK1, CKAP4, MGAM, OPN1MW, KCNJ4, GSK3B, CALCA, EPB41L1, ERC1, EZR, UBA6, SERF1B, SERF1A, DNAH8, ARHGAP33, APLP1, NTF3, TAX1BP3, NHERF2, ASIC3, DBX1, MPP3, PPP1CA,
ALB, IQSEC3, ACHE, SEPTIN6, MAPK8IP2, PKN1, TBKBP1, ITPKB, CANT1, ADAM10, KLHL17, NTS, OPN1LW, DLGAP4, CORT, LRFN1, GNRH1, DICER1, PHF1, KARS1, GPR45, VANGL2, KIDINS220, AMPH, ENTREP3,
HUNK, LRP8, TRIM11, SLC1A7, MORN4, HTR1F, EPB41, ST18, GABRB2, SEPTIN5, UTRN, LYPLA1, TMEM245, PRNP, MAPK8IP3, INPP4A, SHISA9, PPFIA1, PFN4, AIF1, GIT2, NEUROD4, ACD, HPCA, IL16,
DRD1, RAPGEF6, ZNF804A, MPHOSPH9, CYP4F22, CABIN1, TBL1X, DGKZ, PPP1CC, LRFN3, PREX2, CPEB2, ATXN1, PPM1F, PTPN3, SDF4, TTYH1, ADAM22, GPR88, SCX, EFNB3, NECTIN1, CHRM1, LRFN2, INSR,
APC, DTNB, FUS, CARTPT, ADRA2A, KIF26B, NF1, NDEL1, RAB8A, AP4M1, TOR1A, KCNJ2, SEMA4F, MAP1B, NXN, RASGRF1, GHRL, LATS1, MAPK3, PTPRZ1, H1-1, CACNG2, THY1, HDAC9, KCNJ3,
CDC42EP3, PPP2R2A, ACTN1, ARRB1, CA4, PTEN, ABL2, ADD3, TRIM3, PBK, NPTN, MARK2, CCDC88C, PALS1, ARHGEF4, NRXN3, SPTBN2, VAMP2, SORCS3, SLC16A4, ARHGAP1, WASL, MAPK1IP1L, RYR1, TNFRSF14,
CRMP1, GLUD2, DBH, DYNLRB1, OPCML, NTM, ANK3, FAT1, CYP19A1, UNC13A, USP9X, RAPSN, HDC, CSN1S1, CA3, SPG7, ENO2, PLAT, TANC1, SLC9A5, CNIH2, EPHB1, HTRA2, IGF1, GHSR,
NACC1, ADGRL1, RAPGEF4, CDC42EP4, PARD6A
